GO term: positive regulation of angiogenesis
Species: Rattus norvegicus
Database: Gene Ontology annotations
Description: Any process that activates or increases angiogenesis.
Identifier: GO:0045766
Synonyms: up regulation of angiogenesis; up-regulation of angiogenesis; upregulation of angiogenesis
Parent terms: is a regulation of angiogenesis; is a positive regulation of vasculature development
Regulates: positively regulates angiogenesis
Child terms with annotated genes: positive regulation of vascular wound healing (7); positive regulation of sprouting angiogenesis (37); positive regulation of blood vessel branching (6)
Aspect: biological process
Evidence codes: IBA biological aspect of ancestor; IDA direct assay; IEA electronic annotation; IEP expression pattern; IGI genetic interaction; IMP mutant phenotype; ISO sequence orthology; ISS sequence or structural similarity; TAS traceable author statement

Genes annotated directly (52):
- Wars2 (tryptophanyl tRNA synthetase 2 (mitochondrial)): involved in, IMP PMID:27389904
- Gata2 (GATA binding protein 2): acts upstream of or within, ISO | involved in, IBA; ISO
- Ddah1 (dimethylarginine dimethylaminohydrolase 1): involved in, IMP PMID:12237779
- Tert (telomerase reverse transcriptase): involved in, IDA PMID:23013219
- Cx3cr1 (C-X3-C motif chemokine receptor 1): involved in, IMP PMID:18006432; IMP PMID:22659346
- Emilin2 (elastin microfibril interfacer 2): involved in, IBA; IEA; ISO
- Mir107 (microRNA 107): involved in, IMP PMID:26294080
- Rhob (ras homolog family member B): involved in, ISS; IEA
- Cma1 (chymase 1): involved in, IMP PMID:15723097
- Hmox1 (heme oxygenase 1): involved in, IMP PMID:20925964; ISO
- Lgals3 (galectin 3): involved in, IMP PMID:19573520
- Ninj1 (ninjurin 1): involved in, IDA PMID:33028854; IEA; ISO
- Itgb3 (integrin subunit beta 3): involved in, IMP PMID:19331142
- Ereg (epiregulin): involved in, TAS PMID:9990076
- Agtr1a (angiotensin II receptor, type 1a): involved in, IMP PMID:32324784
- Tnfrsf1a (TNF receptor superfamily member 1A): involved in, IMP PMID:14970118
- Hgf (hepatocyte growth factor): involved in, IDA PMID:17549731
- AABR07054614.1: involved in, IEA
- Kdr (kinase insert domain receptor): involved in, IDA PMID:15951738; IBA; IEA; ISO
- Mir126b (microRNA 126b): involved in, IDA (occurs in spinal cord) PMID:25724143
- Igf2 (insulin-like growth factor 2): involved in, IGI with RNAcentral:URS00004DE9D7_10116 (occurs in microvascular endothelial cell; occurs in myocardium) PMID:28735866
- Cysltr2 (cysteinyl leukotriene receptor 2): involved in, IMP PMID:21105577
- Nfe2l2 (NFE2 like bZIP transcription factor 2): involved in, IMP PMID:23904790
- Ccl5 (C-C motif chemokine ligand 5): involved in, IMP PMID:18392345
- Mydgf (myeloid-derived growth factor): involved in, IBA; IEA; ISO
- Mir27b (microRNA 27b): acts upstream of or within, ISO | involved in, ISO
- Uts2 (urotensin 2): involved in, IDA PMID:17089015
- Fgf2 (fibroblast growth factor 2): acts upstream of or within, ISO | involved in, ISS; IEA; ISO
- Epha1 (Eph receptor A1): involved in, IMP PMID:18308734; IEA; ISO
- Cybb (cytochrome b-245 beta chain): involved in, IMP PMID:24633549
- Vegfd (vascular endothelial growth factor D): involved in, TAS PMID:11683876
- Serpine1 (serpin family E member 1): acts upstream of or within, ISO | involved in, ISO
- Mir378 (microRNA 378): involved in, IDA (occurs in mesenchymal stem cell) PMID:25418617
- Hspa4 (heat shock protein family A (Hsp70) member 4): involved in, IEP PMID:22098710
- Mmp9 (matrix metallopeptidase 9): involved in, IMP PMID:19948826
- Uts2r (urotensin 2 receptor): involved in, IMP PMID:17089015
- Angpt2 (angiopoietin 2): involved in, IMP PMID:15542434
- Mirlet7b (microRNA let-7b): acts upstream of, ISO | involved in, ISO
- Tbxa2r (thromboxane A2 receptor): involved in, IDA PMID:16720756
- Grem1 (gremlin 1, DAN family BMP antagonist): involved in, IMP PMID:17077323; ISO
- Cysltr1 (cysteinyl leukotriene receptor 1): involved in, IMP PMID:21105577
- Tek (TEK receptor tyrosine kinase): involved in, IMP PMID:9329972; ISO
- Add1 (adducin 1): involved in, IDA PMID:17512505
- Itgb2 (integrin subunit beta 2): involved in, IMP PMID:16825578
- Ets1 (ETS proto-oncogene 1, transcription factor): involved in, IMP PMID:12725417; ISO
- Vegfa (vascular endothelial growth factor A): acts upstream of or within, ISO | involved in, IDA PMID:23562340; ISS; IEA; ISO
- Cxcr2 (C-X-C motif chemokine receptor 2): involved in, IMP PMID:18832730
- Camp (cathelicidin antimicrobial peptide): involved in, IMP PMID:16670350
- Lrg1 (leucine-rich alpha-2-glycoprotein 1): acts upstream of, ISO | involved in, IEA; ISO
- Rapgef3 (Rap guanine nucleotide exchange factor 3): involved in, ISS; IBA; ISO
- Pgf (placental growth factor): involved in, IDA PMID:21329947
- Ccn1 (cellular communication network factor 1): involved in, TAS PMID:11897702

Genes annotated directly: acts upstream of or within, ISO (17):
Acvrl1, Adm2, Cela1, Cx3cl1, Eng, Erap1, Mir23a, Mir23b, Mir24-1, Mir24-2, Mir27a, Notch4, Nr2e1, Pdcl3, Sash1, Tgfbr2, Vash2

Genes annotated directly: involved in, ISS; ISO (17):
- Grn (granulin precursor)
- Aqp1 (aquaporin 1)
- Emc10 (ER membrane protein complex subunit 10)
- Emp2 (epithelial membrane protein 2)
- Prkcb (protein kinase C, beta)
- Runx1 (RUNX family transcription factor 1)
- Sema5a (semaphorin 5A)
- Hyal1 (hyaluronidase 1)
- Cyp1b1 (cytochrome P450, family 1, subfamily b, polypeptide 1)
- Wnk1 (WNK lysine deficient protein kinase 1)
- Fgf1 (fibroblast growth factor 1)
- Cd34 (CD34 molecule)
- Btg1 (BTG anti-proliferation factor 1)
- Chi3l1 (chitinase 3 like 1)
- Ramp2 (receptor activity modifying protein 2)
- Ptgis (prostaglandin I2 synthase)
- Cxcr3 (C-X-C motif chemokine receptor 3)

Genes annotated directly: involved in, ISO (62):
Adam12, Adm, Ago2, Akt3, Anxa3, Brca1, C3, C3ar1, C5, C5ar1, C6, Ccl24, Ccr3, Chrna7, F3, Fgf18, Flt1, Gab1, Gata6, Hif1a, Hipk2, Hk2, Hmga2, Hpse, Hspb1,
Il1a, Il1b, Itgb1, Itgb8, Jup, Mir126a, Mir130a, Mir132, Mir143, Mir181b1, Mir181b2, Mir199a2, Mir20a, Mir21, Mir210, Mir29a, Mir30a, Mir31, Mir99b, Mirlet7g, Nos3, Nras, Ntrk1, Pdpk1, Pik3cd,
Plcg1, Ptk2b, Pxn, Rtn4, Sirt1, Sphk1, Stat3, Stim1, Tlr3, Wnt5a, Xbp1, Zg16b

Genes annotated directly: involved in, IEA; ISO (24):
- Ccl11 (C-C motif chemokine ligand 11)
- Cdh5 (cadherin 5)
- Hspb6 (heat shock protein family B (small) member 6)
- Gata4 (GATA binding protein 4)
- Isl1 (ISL LIM homeobox 1)
- Sp1 (Sp1 transcription factor)
- Nodal (nodal growth differentiation factor)
- Ccbe1 (collagen and calcium binding EGF domains 1)
- Mtdh (metadherin)
- Cd40 (CD40 molecule)
- Itgax (integrin subunit alpha X)
- Aggf1 (angiogenic factor with G patch and FHA domains 1)
- Thbs1 (thrombospondin 1)
- Angptl3 (angiopoietin-like 3)
- Nrp1 (neuropilin 1)
- Vegfc (vascular endothelial growth factor C)
- Pik3r6 (phosphoinositide-3-kinase, regulatory subunit 6)
- Angpt4 (angiopoietin 4)
- Smoc2 (SPARC related modular calcium binding 2)
- Sfrp2 (secreted frizzled-related protein 2)
- Pdcd6 (programmed cell death 6)
- Gdf2 (growth differentiation factor 2)
- Pak4 (p21 (RAC1) activated kinase 4)
- Emilin1 (elastin microfibril interfacer 1)

Genes annotated directly: involved in, ISS; IEA; ISO (7):
Aplnr, Ecm1, Prkca, Prkd1, Prkd2, Rras, Zc3h12a

Further genes annotated to more specific terms (37):
Abl1, Bmper, Clic3, Ctnnb1, Cxcr4, Dll1, Dsg2, Foxc2, Fut1, Ghrl, Ghsr, Hmgb1, Il10, Itga5, Jak1, Jcad, Jmjd8, Klf4, Mdk, Mir1, Mir1224, Mir125a, Mir1a-1, Mir30b, Mir451a,
Mir92a1, Mir92a2, Pkm, S100a1, Shh, Sirt6, Slc39a12, Smad1, Tgm2, Tjp1, Tnn, Vegfb
